Transcription factor: KLF12 (KLF transcription factor 12)
Species: Homo sapiens
Database: ChEA3 tissue library, pancreas
Content: genes co-expressed with the factor in samples of this tissue

Co-expressed genes (300):
CYFIP2, KAT6A, EPS15, PARP8, JAK2, LDB2, DOCK10, STAT4, NFATC3, SAMD3, ELF1, L3MBTL3, CYRIA, USP25, CNOT6L, PCMTD1, TCP11L2, EIF4E3, PHC3, RAB8B, AKT3, HELZ, CELF2, FAM13B, FYN,
JARID2, IRF4, MTMR10, NHSL2, PRKCQ, ZEB2, IPCEF1, UBE2Q2, NCOA2, RIPOR2, EPB41, FBXW7, ITGA4, SSH2, MBNL3, NCOA3, RABEP1, MAN1A2, DOK2, BMP2K, MIER1, SMARCA5, ARHGEF6, AC013264.1, RASGRP1,
SMAP2, DENND4A, ZCCHC2, C1orf162, TLK1, H2BC7, DOCK8, UTRN, EVI2B, IKZF1, ELK4, VCPIP1, GIT2, PIK3CG, PRKD3, FAM117B, PIK3R1, ARID2, RP11-206L10.8, CD48, H2AC8, GIMAP7, FCHSD2, MARCHF1, TRAF3IP3,
PLEK, SWT1, UTS2, SLAIN2, LRBA, FLI1, CX3CR1, PREX2, LCP2, SENP6, ARHGAP25, GAPT, APBB1IP, SFMBT2, CYTIP, NLK, PRKCH, SAMSN1, TNIK, RASSF2, TMEM71, RAB2B, PRKCB, CD52, BTLA,
KLRB1, LY86, AGTPBP1, KDM7A, H4C13, H3C11, EVI2A, GIMAP6, GZMB, LRRK2, SH3BP5, BTK, TIPE2, CDC42SE2, ADGRE1, VAV3, STAP1, TAGAP, GIMAP4, GMFG, CD180, XRN1, MAP3K1, BBOF1, STAU2,
ZNF366, H4C6, DOCK2, RAB30, FYB1, MORC3, LCP1, H1-3, TRGC2, TBX21, SH2D1A, PDS5B, AL078584.1, BCL2, TFEC, YY1AP1, LIN54, EXOC6B, ERG, MNDA, ANO2, NKG7, CSNK1G3, TRAT1, ZBTB1,
SASH3, GIMAP8, FAM107A, H2AC21, GRK3, FOXN3, CD247, CD160, BANK1, CD244, ZEB1, CD5L, WIPF1, WDR44, NEK1, AIF1, SETX, CCL4, BICRAL, BIN2, KAT2B, MYCT1, CD300A, NIN, UBASH3A,
SNX20, ARHGDIB, H2BC4, CD300LB, LRRC37A15P, SOS1, GVINP1, GPR65, MEF2C, PIP4K2A, MYCBP2, MEOX2, TXNDC16, GIMAP5, CREB1, RAPGEF6, PTPN22, PYHIN1, GPR174, TET2, ARHGAP15, NCF1B, CYBB, CNST, TNFSF8,
FLACC1, JAML, TASOR, TASL, EMB, DNASE1L3, GZMA, MBNL1, IRAG2, TRGC1, TAOK1, P2RY13, TRAC, HCLS1, RCSD1, TUT7, CALHM6, LPL, FGFBP2, SETDB2, MBD2, H2AC17, PPP1R16B, ZNF75A, IL16,
SIN3A, CEACAM21, SLC8A3, ETV3, NFE2, MPEG1, SP140, NCF2, ZCCHC7, TENT5C, SUSD1, CST7, RP11-849F2.7, CPPED1, C19orf38, MAML3, USP15, ABCD2, BTNL10P, MAPRE2, MAP2K4, BRAP, MPP7, MBTD1, FGL2,
STK17B, CD2, CDYL2, REPS1, STON2, OR2W3, ZNF831, TRAK2, FASLG, NCOA4, PTPRJ, HECW2, GZMH, RC3H2, PAX5, MTURN, IRF8, RELL1, GYPA, SLC2A3P1, PTPRCAP, ZNF148, GAB3, CCL14, ERBIN,
CLEC10A, LRCH1, PREX1, NCOA1, HACD4, TBCEL, KMT5B, GAB1, PALM2AKAP2, EMSY, TRIM58, PIK3R5, C1orf115, FBXO7, BCL11A, C21orf91, STX11, KCNA3, PIK3C3, CXCR1, FCRL6, TRGV7, SATB1, DTHD1, IFNG
